Organism: Homo sapiens
Source: miEAA, NPInter mature

microRNAs (2):
hsa-miR-543, hsa-miR-384

microRNA set: FRA10AC1
